ABHD14A-ACY1 (Homo sapiens): relations recorded in curated interaction databases

ABHD14A-ACY1 interacts with APEX1 (BioGRID) [PMID 28986522]; DCAF15 (BioGRID) [PMID 31452512]; TGOLN2 (BioGRID) [PMID 35696571]; TRIM67 (BioGRID) [PMID 36215168].